Disease: autosomal recessive intellectual developmental disorder 18
Species: Xenopus tropicalis
Database: Alliance of Genome Resources disease annotations
Description: An autosomal recessive intellectual developmental disorder that is characterized by impaired intellectual development with or without epilepsy and that has material basis in homozygous or compound heterozygous mutation in the MED23 gene on chromosome 6q23.
Identifier: DOID:0081190
Synonyms: Intellectual developmental disorder, autosomal recessive 18, with or without epilepsy; INTELLECTUAL DISABILITY, AUTOSOMAL RECESSIVE 18; MED23-RELATED CONDITION; Mental Retardation, Autosomal Recessive 18; MRT18
Parent terms: is a autosomal recessive intellectual developmental disorder
Evidence codes: IEA electronic annotation

Associated genes (1):
- med23 (mediator complex subunit 23): implicated via orthology, IEA based on MED23 (Hsa)
